# TCF15 (transcription factor 15)

Organism: Homo sapiens
Source: ChEA3, GTEx co-expression library
Content: the 300 genes whose expression follows the factor's most closely across GTEx samples

Co-expressed genes (300):
LRRC77P, TMEM88, PKD1L1, USHBP1, MYL3, NHERF2, COX7A1, SOX18, COX6A2, C1QTNF9, TLL2, TNNI3, CHCHD10, AVPR2, LINC01460, FABP3, MYH7B, DMAC2, FRMD3, HSPA12B, NDUFS6, F8, TCAP, NDUFB10, LDB3,
HSPB7, TNNC1, MYL2, HRC, NAV2-AS2, S100A1, UQCR11, PRADC1, LINC02517, ATP5PF, ATP5F1D, KANK3, ATP5ME, NDUFV3, NDUFB7, SGCG, HSPB3, SLC25A4, PLPP7, NDUFA1, COX4I2, EGFL7, COX5A, CKMT2, FITM1,
MYOM2, ATP5PO, PRSS42P, ARHGEF15, PPP2R3B, TNNT2, COX5B, NDUFA12, COX7B, MEOX1, MYBPC3, NMRK2, CLEC14A, LSMEM2, NDUFB1, UQCRQ, DCUN1D2, PKN3, COX6B1, SRL, TIMM8B, CYC1, LINC01186, COQ10A, COX14,
ECSIT, MYOZ2, C14orf180, SPAAR, LINC02502, NDUFA6, NKX2-5, AFAP1L1, KCNJ8, PTP4A3, OGDH, TMEM126A, ADPRHL1, CDH5, NDUFAB1, NES, MAPKAPK3, NDUFS8, ECH1, SLC25A11, MLYCD, POPDC2, NDUFB4, TMEM143, ATP5MK,
HIGD1B, MYOM1, BCL6B, ATP5MC1, ADCY4, UQCR10, MSRB2, PDGFB, UQCRC1, CSRP3, ACTN2, SPAG7, NDUFA8, COQ9, NDUFB2, UQCC2, MYL12A, GTF3A, HSPB2, SDHA, MB, SMPX, ASB18, MTLN, ATP5PD,
MTIF3, AK1, MFN2, PDHA1, ANKRD9, KGD4, ZNF366, UQCRB, NDUFA13, COX6C, NOTCH4, FGF18, NDUFV2, FUNDC2, ASB10, NDUFS5, NDUFA3, NDUFB3, LINC01128, PERM1, H19, EGFLAM, BZW2, SMCO1, MRPS7,
GPAT2, FHOD3, HHATL, NFU1, ANO2, C19orf47, NDUFC1, LMOD2, SYNPO2L, NDUFS7, PARVB, COX17, SMYD2, HIGD2A, PCDH12, MRPL12, FILIP1, MYOM3, ARAP3, TIMM21, RHOQ, IDH2, TRIM54, MRPL41, NDUFB11,
PLXDC1, DAND5, PALMD, MACROD1, LRRC10, SNAPIN, PRKACA, HADHB, ABCC9, CPT1B, MYH7, FBXO40, TIMMDC1, NDUFA9, GRIP2, SMYD1, NDUFB5, CASQ2, SLC2A4, DOK7, RNFT1-DT, OR51E1, RPL3L, MGST3, LINC01505,
HIC1, P2RX3, SLC25A3, CRIP2, DIPK2B, DLL4, ECSCR, ATP5MC3, COX7C, ECI1, LINC00881, NPY6RP, SDHB, RD3L, PACSIN3, MICOS13, NDUFA7, ASB11, KIF26A, ZNF106, GYS1, TNNI3K, CLIC5, FHL2, KLHL31,
NDUFB9, NUDT8, STYXL2, CYGB, SCN5A, CS, RASIP1, DLD, LRRC39, ABLIM3, GATD3, RILP, NDUFV1, UQCRFS1, GOT2, PDHB, MRPL15, NNT, PLA2G5, UNC45B, NEURL1B, NDUFB6, GJA4, TIE1, C19orf18,
SMIM9, HSPB6, CHCHD3, RBM20, SLC25A30, FSD2, ATP5MG, CDIN1, UQCRH, MRPL46, ALPK3, IMMT, TMEM182, DGLUCY, ESRRA, DNAJC19, ALPK2, UQCRC2, TECRL, PEBP4, DMAC1, HTRA3, PDHX, ATP5F1C, SMIM30,
MDH2, NOAZFP, ATP5MF, ITGB1BP2, EIF3K, RP9, NDUFS2, MMRN2, PRKAA2, FMC1, COX8A, LRRC14B, PTGES3L, RAMP2, NDUFA2, PDLIM5, THAP4, HADHA, NDUFS4, COQ3, HADH, NDUFS1, BOLA3, HAX1, COX10
